# tetrahydrobiopterin biosynthetic process

Organism: Arabidopsis thaliana
Source: Gene Ontology annotations
Aspect: biological process
Evidence codes: IBA biological aspect of ancestor; IEA electronic annotation

The chemical reactions and pathways resulting in the formation of tetrahydrobiopterin, the reduced form of biopterin (2-amino-4-hydroxy-6-(1,2-dihydroxypropyl)-pteridine). It functions as a hydroxylation coenzyme, e.g. in the conversion of phenylalanine to tyrosine.

Genes annotated directly (3):
- AT1G29810 (Transcriptional coactivator/pterin dehydratase): involved in, IEA
- AT3G07270 (GTP cyclohydrolase I): involved in, IBA
- AT5G51110 (Transcriptional coactivator/pterin dehydratase): involved in, IEA

Identifier: GO:0006729
Synonyms: 5,6,7,8-tetrahydrobiopterin biosynthetic process; tetrahydrobiopterin anabolism; tetrahydrobiopterin biosynthesis; tetrahydrobiopterin formation; tetrahydrobiopterin synthesis
Parent terms: is a diol biosynthetic process; is a pteridine-containing compound biosynthetic process; is a tetrahydrobiopterin metabolic process
